# GO0050909 sensory perception of taste

Organism: Mus musculus
Source: miEAA, miRWalk GO mature

microRNAs (3):
mmu-miR-26b-5p mmu-miR-324-3p mmu-miR-7b-5p
